Organism: Bos taurus
Source: Gene Ontology annotations
Aspect: biological process
Evidence codes: IEA electronic annotation

Genes annotated directly (1):
- LOC100139670 (interferon-induced protein with tetratricopeptide repeats 1): involved in, IEA

GO term: negative regulation of viral translation
Any process that stops, prevents or reduces the frequency, rate or extent of viral translation.
Identifier: GO:1904972
Synonyms: down regulation of viral protein anabolism; down regulation of viral protein biosynthesis; down regulation of viral protein biosynthetic process; down regulation of viral protein formation; down regulation of viral protein synthesis; down regulation of viral translation
Parent terms: is a negative regulation of viral process; is a regulation of viral translation
Regulates: negatively regulates viral translation
